MAP3K2 (mitogen-activated protein kinase kinase kinase 2)
Homo sapiens, KEA3, PhosphoSitePlus 2021 library

Content: substrates from PhosphoSitePlus

Substrates (3):
- CTNNB1 (catenin beta 1)
- IRF3 (interferon regulatory factor 3)
- STK38 (serine/threonine kinase 38)
